Organism: Rattus norvegicus
Source: miEAA, GO Annotations indirect mature

microRNAs (3):
- rno-miR-124-3p
- rno-miR-17-5p
- rno-miR-98-5p

microRNA set: sexual reproduction (GO:0019953)
